Compound: PD175736
Species: Homo sapiens
Database: Probes & Drugs

Targets (6):
- DYRK1B (dual specificity tyrosine phosphorylation regulated kinase 1B): biochemical pActivity 7.08
- CLK3 (CDC like kinase 3): biochemical pActivity 6.36
- CLK2 (CDC like kinase 2): biochemical pActivity 6.23
- CLK1 (CDC like kinase 1): biochemical pActivity 6.76
- CLK4 (CDC like kinase 4): biochemical pActivity 7.16
- DYRK1A (dual specificity tyrosine phosphorylation regulated kinase 1A): biochemical pActivity 7.77
